Organism: Caenorhabditis elegans
Source: WormEnrichr library Coexpression Predicted GO Molecular Function 2018
Set type: genes predicted for the term from their co-expression with genes already linked to it

Genes (180):
act-2, ify-1, F26H9.5, rpb-3, csn-2, puf-7, cyb-1, mau-2, zfp-2, alg-2, aat-9, bath-42, F40F8.11, imb-2, nfyc-1, ubc-9, gip-1, lab-1, hda-1, pafo-1, F47B7.2, zipt-2.4, air-1, pash-1, npp-19,
pink-1, pdk-1, pcn-1, zen-4, knl-1, rad-23, erd-2.2, hex-4, rpa-1, rpa-2, ubc-7, cup-5, ire-1, sna-1, tbp-1, F44B9.8, fbxl-2, spn-4, ubq-1, tdp-1, sel-1, hst-2, rpl-12, dhhc-3, dut-1,
swan-1, inx-3, rfc-4, pos-1, paa-1, par-6, pak-2, imp-2, htz-1, mom-4, mct-5, mex-6, hsp-3, tbg-1, sel-10, flh-3, ari-1.3, pgam-5, F13H10.3, rpt-2, lag-1, edc-3, Y38A10A.7, ran-1, rsp-1,
chup-1, arf-5, F19B6.1, ubc-25, pap-1, ruvb-2, prmt-9, rsa-1, ergo-1, F56F11.4, panl-3, ostb-1, gna-2, let-92, gfi-3, tlf-1, pdi-1, pbs-7, flh-1, mboa-6, mes-1, cyb-2.2, prp-39, gadr-2, wdr-5.1,
san-1, mom-2, adr-2, zipt-3, mom-1, cdk-4, ccf-1, tbb-1, ncbp-1, cpna-3, hlh-2, pdi-3, swsn-2.2, vrk-1, rpt-3, mct-6, bub-3, patr-1, Y116A8C.20, sms-2, baf-1, mlh-1, pam-1, mel-26, ccch-5,
ZK686.3, aph-1, cyy-1, cdl-1, rpn-11, tut-2, sur-6, lin-35, mig-32, sut-6, ensa-1, rgs-7, srgp-1, akt-1, pigv-1, ribo-1, stt-3, pkc-3, lin-53, rpn-13, nrde-3, C55B6.1, eif-3.L, exos-8, hda-3,
gld-3, div-1, pri-1, parp-2, cnep-1, tsp-12, tba-1, cam-1, T16G12.6, hst-6, tba-2, sec-61.A, emc-5, fce-2, prp-19, ostd-1, plk-1, algn-2, dsh-2, C27F2.10, srp-7, Y60A9.3, pgap-1, cdk-1, pigb-1,
imp-1, cdc-25.3, tlk-1, got-2.1, ccdc-47

Gene list: dolichyl-diphosphooligosaccharide-protein glycotransferase activity (GO:0004579)
